Organism: Candidozyma auris
Source: Gene Ontology annotations
Aspect: molecular function
Evidence codes: IEA electronic annotation

Genes annotated directly (1):
- CJI97_002234: enables, IEA

GO term: 3-dehydroquinate synthase activity
Catalysis of the reaction: 7-phospho-2-dehydro-3-deoxy-D-arabino-heptonate = 3-dehydroquinate + phosphate.
Identifier: GO:0003856
Parent terms: is a carbon-oxygen lyase activity, acting on phosphates
